AP1M1 (Homo sapiens): relations recorded in MSigDB transcription factor motif sets

AP1M1 has its expression controlled by ELK1; ETS1; GABPA; GABPB1; GABPB2; MIF; NRF1; PAX4; RFX1.